Organism: Homo sapiens
Source: Harmonizome dataset COSMIC Cell Line Gene CNV Profiles
Set type: cell line
Association: gene-cell line associations by copy number variation of gene across cell lines
Measurement: copy number variation by microarray

High copy number (134):
- TSPYL4 (TSPY like 4)
- NT5DC1 (5'-nucleotidase domain containing 1)
- RSPH4A (radial spoke head component 4A)
- UBE3D (ubiquitin protein ligase E3D)
- CALHM4 (calcium homeostasis modulator family member 4)
- FAM162B (family with sequence similarity 162 member B)
- CALHM6 (calcium homeostasis modulator family member 6)
- CALHM5 (calcium homeostasis modulator family member 5)
- TPBG (trophoblast glycoprotein)
- RWDD1 (RWD domain containing 1)
- KPNA5 (karyopherin subunit alpha 5)
- TRAPPC3L (trafficking protein particle complex subunit 3L)
- ZUP1 (zinc finger containing ubiquitin peptidase 1)
- GPRC6A (G protein-coupled receptor class C group 6 member A)
- RFX6 (regulatory factor X6)
- PSMB11 (proteasome subunit beta 11)
- SF3A3 (splicing factor 3a subunit 3)
- CEBPE (CCAAT enhancer binding protein epsilon)
- C14orf93 (chromosome 14 open reading frame 93)
- LRP10 (LDL receptor related protein 10)
- MMP14 (matrix metallopeptidase 14)
- MRPL52 (mitochondrial ribosomal protein L52)
- PSMB5 (proteasome 20S subunit beta 5)
- PRMT5 (protein arginine methyltransferase 5)
- CDH24 (cadherin 24)
- ACIN1 (apoptotic chromatin condensation inducer 1)
- RBM23 (RNA binding motif protein 23)
- C14orf119 (chromosome 14 open reading frame 119)
- AJUBA (ajuba LIM protein)
- REM2 (RRAD and GEM like GTPase 2)
- MIR4707 (microRNA 4707)
- HAUS4 (HAUS augmin like complex subunit 4)
- UTP11 (UTP11 small subunit processome component)
- INPP5B (inositol polyphosphate-5-phosphatase B)
- POU3F1 (POU class 3 homeobox 1)
- SLC7A8 (solute carrier family 7 member 8)
- SLC7A7 (solute carrier family 7 member 7)
- NGDN (neuroguidin)
- ZFHX2 (zinc finger homeobox 2)
- MIR208B (microRNA 208b)
- FHL3 (four and a half LIM domains 3)
- THTPA (thiamine triphosphatase)
- MIR3659 (microRNA 3659)
- STXBP6 (syntaxin binding protein 6)
- BCL2L2-PABPN1 (BCL2L2-PABPN1 readthrough)
- HOMEZ (homeobox and leucine zipper encoding)
- SLC22A17 (solute carrier family 22 member 17)
- EFS (embryonal Fyn-associated substrate)
- MIR208A (microRNA 208a)
- PPP1R3E (protein phosphatase 1 regulatory subunit 3E)
- BCL2L2 (BCL2 like 2)
- MYH6 (myosin heavy chain 6)
- HIVEP3 (HIVEP zinc finger 3)
- MYH7 (myosin heavy chain 7)
- EDN2 (endothelin 2)
- IL25 (interleukin 25)
- CMTM5 (CKLF like MARVEL transmembrane domain containing 5)
- PABPN1 (poly(A) binding protein nuclear 1)
- RRAGC (Ras related GTP binding C)
- GJA9 (gap junction protein alpha 9)
- NDUFS5 (NADH:ubiquinone oxidoreductase subunit S5)
- MYCBP (MYC binding protein)
- GJA9-MYCBP (GJA9-MYCBP readthrough)
- AKIRIN1 (akirin 1)
- RHBDL2 (rhomboid like 2)
- MIR30C1 (microRNA 30c-1)
- MIR30E (microRNA 30e)
- SCMH1 (Scm polycomb group protein homolog 1)
- CITED4 (Cbp/p300 interacting transactivator with ED-rich tail 4)
- NFYC (nuclear transcription factor Y subunit gamma)
- KCNQ4 (potassium voltage-gated channel subfamily Q member 4)
- SLFNL1 (schlafen like 1)
- RIMS3 (regulating synaptic membrane exocytosis 3)
- SLFNL1-AS1 (SLFNL1 antisense RNA 1)
- MACF1 (microtubule actin crosslinking factor 1)
- CTPS1 (CTP synthase 1)
- CFL2 (cofilin 2)
- AP4S1 (adaptor related protein complex 4 subunit sigma 1)
- SNORA55 (small nucleolar RNA, H/ACA box 55)
- ZNF684 (zinc finger protein 684)
- EXO5 (exonuclease 5)
- PABPC4 (poly(A) binding protein cytoplasmic 4)
- PPIEL (peptidylprolyl isomerase E like (pseudogene))
- ZFP69B (ZFP69 zinc finger protein B)
- EGLN3 (egl-9 family hypoxia inducible factor 3)
- MIR624 (microRNA 624)
- ZFP69 (ZFP69 zinc finger protein)
- IGBP1P1 (IGBP1 pseudogene 1)
- EAPP (E2F associated phosphoprotein)
- SRP54 (signal recognition particle 54)
- SPTSSA (serine palmitoyltransferase small subunit A)
- BAZ1A (bromodomain adjacent to zinc finger domain 1A)
- FAM177A1 (family with sequence similarity 177 member A1)
- COL9A2 (collagen type IX alpha 2 chain)
- STRN3 (striatin 3)
- HECTD1 (HECT domain E3 ubiquitin protein ligase 1)
- SNX6 (sorting nexin 6)
- HEYL (hes related family bHLH transcription factor with YRPW motif like)
- SMAP2 (small ArfGAP2)
- PSMA6 (proteasome 20S subunit alpha 6)
- BMP8A (bone morphogenetic protein 8a)
- PPT1 (palmitoyl-protein thioesterase 1)
- ZMPSTE24 (zinc metallopeptidase STE24)
- PRORP (protein only RNase P catalytic subunit)
- NT5C1A (5'-nucleotidase, cytosolic IA)
- PPP2R3C (protein phosphatase 2 regulatory subunit B''gamma)
- TMCO2 (transmembrane and coiled-coil domains 2)
- NFKBIA (NFKB inhibitor alpha)
- AKAP6 (A-kinase anchoring protein 6)
- RLF (RLF zinc finger)
- GPR33 (G protein-coupled receptor 33)
- HEATR5A (HEAT repeat containing 5A)
- CAP1 (cyclase associated actin cytoskeleton regulatory protein 1)
- HPCAL4 (hippocalcin like 4)
- DTD2 (D-aminoacyl-tRNA deacylase 2)
- ARHGAP5 (Rho GTPase activating protein 5)
- BRMS1L (BRMS1 like transcriptional repressor)
- INSM2 (INSM transcriptional repressor 2)
- LINC00609 (long independently transcribed non-coding RNA 609)
- PTCSC3 (papillary thyroid carcinoma susceptibility candidate 3)
- RALGAPA1 (Ral GTPase activating protein catalytic subunit alpha 1)
- NUBPL (NUBP iron-sulfur cluster assembly factor, mitochondrial)
- ARHGAP5-AS1 (ARHGAP5 antisense RNA 1 (head to head))
- MFSD2A (MFSD2 lysolipid transporter A, lysophospholipid)
- BMP8B (bone morphogenetic protein 8b)
- SFTA3 (surfactant associated 3)
- PPIE (peptidylprolyl isomerase E)
- OXCT2 (3-oxoacid CoA-transferase 2)
- MBIP (MAP3K12 binding inhibitory protein 1)
- TRIT1 (tRNA isopentenyltransferase 1)
- DPPA3 (developmental pluripotency associated 3)
- TSPYL1 (TSPY like 1)
- DSE (dermatan sulfate epimerase)
- NPAS3 (neuronal PAS domain protein 3)

Low copy number (24):
- LINC00559 (long independently transcribed non-coding RNA 559)
- SPRY2 (sprouty RTK signaling antagonist 2)
- MIR4500HG (MIR4500 host gene)
- LINC00353 (long independently transcribed non-coding RNA 353)
- MIR4500 (microRNA 4500)
- SLITRK5 (SLIT and NTRK like family member 5)
- LINC00433 (long independently transcribed non-coding RNA 433)
- ARHGEF16 (Rho guanine nucleotide exchange factor 16)
- MEGF6 (multiple EGF like domains 6)
- PRDM16 (PR/SET domain 16)
- WRAP73 (WD repeat containing, antisense to TP73)
- TPRG1L (tumor protein p63 regulated 1 like)
- LINC00351 (long independently transcribed non-coding RNA 351)
- SLITRK6 (SLIT and NTRK like family member 6)
- LINC00333 (long independently transcribed non-coding RNA 333)
- SLITRK1 (SLIT and NTRK like family member 1)
- CEP104 (centrosomal protein 104)
- C1orf174 (chromosome 1 open reading frame 174)
- SMIM1 (small integral membrane protein 1 (Vel blood group))
- DFFB (DNA fragmentation factor subunit beta)
- LRRC47 (leucine rich repeat containing 47)
- CCDC27 (coiled-coil domain containing 27)
- GFOD3P (Gfo/Idh/MocA-like oxidoreductase domain containing 3, pseudogene)
- TP73 (tumor protein p73)

Set: NCI-H2029
disease: carcinoma; small cell lung cancer (lung primary) (Cell Line Ontology, CLO_0008040)
